# PMC3193469__F4

Organism: Homo sapiens
Source: Harmonizome dataset PFOCR Pathway Figure Associations 2024
Set type: pathway
Association: protein-pathway associations extracted from figures in published literature
Measurement: association by literature curation

Simplified cartoons illustrating the components of the cullin-RING E3 ligases (CRLs) (Pathway Figure Optical Character Recognition, )

Genes (9):
DDB1, APC, CDH1, CUL1, CDC20, APC2, RBX1, SKP1, CUL3

Study: PMC3193469
Link: https://pfocr.wikipathways.org/figures/PMC3193469__F4.html
